Set: cellular response to increased oxygen levels
Species: Homo sapiens
Database: Harmonizome dataset GO Biological Process Annotations 2023
Description: Any process that results in a change in state or activity of a cell (in terms of movement, secretion, enzyme production, gene expression, etc.) as a result of a stimulus reflecting an increase in the level of oxygen. (Gene Ontology, GO_0036295)
Link: http://amigo.geneontology.org/amigo/term/GO_0036295
Set type: biological process
Association: gene-biological process associations from curated gene annotations
Measurement: association by literature curation

Genes (11):
ATG7, ATP6AP1, ATP6V0A2, ATP6V0D1, ATP6V1A, ATP6V1G1, CAV1, FAS, FOXO1, VMA12, VMA22
